Organism: Homo sapiens
Source: Enrichr library Rummagene signatures
Set type: gene sets mined from supplementary tables of open-access papers
Resource: https://rummagene.com/

Labelled down (11):
BMP3, BMP7, CD44, CDKN1B, CEBPD, JUP, NAP1L1, PTK2, RGS2, S100A4, WNT7B

Gene list: PMC6859500-mmc3.xls-down 3H Vs 0h-Unnamed 13
Study: PMC6859500
